Organism: Homo sapiens
Source: Harmonizome dataset TargetScan Predicted Conserved microRNA Targets
Set type: microRNA
Association: target gene-microRNA associations predicted using conserved miRNA seed sequences
Measurement: association by computational motif search

Genes (369):
ECM2, SCOC, HDAC2, ADAMTS19, GATM, RALA, SLC23A2, PIGF, PRKRA, MIA3, RRAGA, HDGFL3, DYNC1LI2, ZNF558, SULF1, STX6, RAB27B, WDR7, FBXW11, SNX31, THAP6, ATP2B1, RIMS1, TSHZ2, SEC22C,
TMBIM6, PRP4K, PACSIN2, TMEM178B, NOL4L, PPP1R10, FAM13A, FOXO3, ZBTB44, WT1, LRCH1, SHISA2, RAB11A, MED13, NWD1, ZNF341, SNCA, MYO16, THEMIS2, CHTF8, STMND1, RHOBTB3, H2AZ1, TMEM196, CBLN2,
YWHAZ, SRPK2, RUNDC3A, C5AR2, ATL2, LRRN3, IFFO2, CUX1, TSTD2, SELENBP1, RAB3GAP1, FAM221B, LOC100507462, MECP2, TBX6, AKIRIN2, CXCL16, GNRHR, SYNPO2L, AZI2, PAIP2, FBXO40, ZNF207, EDN3, SEMA5A,
PLA2G5, MYBBP1A, AGO1, SLC7A1, STX16, CTSC, RPGRIP1L, LBX1, CCR9, RNF138, NCOA1, SPTBN1, TBC1D15, MPP2, ESRRB, GRSF1, POU3F2, GFRA2, AGAP1, USP7, USP9Y, ZNF831, ALAD, ZNF449, NR2F2,
KCNK5, NUDCD1, RALBP1, ONECUT2, PPARGC1B, PAM, USP9X, IGSF21, ANTXR1, METTL9, YPEL1, USP36, SLC35A5, PRR11, ADGRD1, PPP2R5C, DENND6A, IRAG1, RBMS3, SPACA4, GNPNAT1, GRAMD1C, ZBTB22, RIMS3, KIF3B,
SMARCA2, PIK3R1, GMNC, MARCHF8, SUPT16H, BEND2, CADPS, KHDRBS1, C5orf47, MFHAS1, HAPSTR1, LSM12, ZNF362, CD164, PHF19, GGCX, SHOC2, FAM76B, SMARCA5, TMEM74B, DCC, REG4, ATP13A4, SCN2B, CD44,
BAZ2B, SIN3A, PRC1, POU2F1, EPPIN, ZNF395, VCPIP1, RNF185, USP46, SATB2, SEPTIN3, RS1, NF2, ANP32A, EHD3, KLHL9, TASOR, ERC1, CD247, ZMIZ2, ADIPOR2, H2AX, NPFF, SRGAP1, DUSP10,
DESI2, HP1BP3, FGF13, ARHGAP39, KLHDC7A, SPOCK1, PFKFB2, MRPL19, MEGF9, EFNB3, SET, ANKRD13B, ZNF706, FUNDC2, TET3, CCDC6, DFFA, SLC20A1, SLC6A15, DOCK3, RHEB, GOPC, TMEM268, XKR5, SSTR2,
HNRNPA2B1, TOB2, ZNF436, SUFU, DCAF12, RAB22A, DENR, KDM5A, YPEL2, SESTD1, ZCCHC3, PTGR3, TUSC2, B4GALT3, MYRIP, SEC31B, FOSL2, GPR173, CSNK1A1, SOAT1, UBE2G1, TRIM62, ABLIM2, MBD2, PGRMC2,
OSBPL9, TAX1BP3, MOBP, PRKN, ITPRIP, NAB2, HDAC5, RNF38, ROCK1, CACNG1, SNX27, ARFIP2, SOCS4, GNS, EDEM3, PHC2, NR1D1, KHNYN, RABIF, RORA, CADM3, ZFYVE28, CD300A, GRIN2C, STX17,
PEA15, AAK1, PPARGC1A, BCL11B, GLCE, UBQLNL, SP1, QTMAN, FNDC5, FAM110B, TRIP10, RBBP4, TBX15, BACE1, PEX26, SFXN3, RPRD1A, SYNGR3, ATG101, MAP1A, ZFHX4, AGPS, IP6K1, INHBC, GNG12,
CTNNBIP1, GTPBP1, CTNND2, KCNC4, SHISAL1, SERTAD2, SIAH2, ZYG11B, TSPYL5, VASP, TRABD2B, DNAL1, SLCO2A1, ADISSP, CBX2, E2F4, CNNM3, HPSE, PTCH1, CBFB, CFAP263, SPPL3, ZNF385A, SOS1, TLL2,
QKI, ARL4C, HMGA1, CDC50B, CALN1, CBX5, CDR2L, GPAM, NFYA, SAMD5, AKAP13, SLC25A15, PODNL1, PDE11A, OPRK1, SLC35E2B, HIF1AN, BTBD7, MAP4K4, SLC35E2A, PLA2G15, ZNF652, CHURC1, FBXO28, RNF169,
IMPDH1, CDIP1, PAIP2B, HELZ, A1CF, CYTH1, STRBP, CCDC9B, AMOTL1, ARL3, ARHGAP29, SHE, ST8SIA4, ZBTB43, CAMKK2, GABBR2, CTNND1, SEPSECS, GRIA1, NFAT5, TFCP2L1, GDF11, ACVR2B, KPNA6, TK2,
THRB, TTPAL, SPNS2, EDEM1, SH2B3, ZNF398, C11orf87, IL16, EEIG1, PAPPA, SCRT2, KCNA6, SLC39A14, TANC2, GRIP2, CASP10, PHF24, PLXNA2, GRM6

Gene set: hsa-miR-4786-3p
Link: http://www.targetscan.org/cgi-bin/targetscan/vert_70/targetscan.cgi?mirg=hsa-miR-4786-3p
